ULP1
Saccharomyces cerevisiae, YeastEnrichr library PPI Hubs BioGRID 2018

Set type: interaction partners of the named gene

Genes (220):
AAH1, ACS2, ADE1, ADH6, ADK1, ADO1, AGTRAP, AHA1, AHP1, APA1, APL1, APT1, ARC35, ARL6IP1, ARO3, ARO4, ASK1, BCP1, BLM10, BMH1, CAR1, CAR2, CCDC155, CCR4, CDC11,
CDC14, CDC28, CDC3, CEP70, CHP1, CKS1, CMTM5, COF1, CPR1, CPR6, CRM1, CWP1, CYS3, DAD3, DFP3, DHH1, DIA4, EGD1, EGD2, ELF1, ENO1, ENO2, ERG10, ERG13, ESL2,
ESS1, ETP1, FAP7, FBA1, FPR3, FPR4, GCR1, GGA2, GIS2, GLC7, GLE1, GND1, GPM1, GPP1, GPP2, GRE3, GRS1, GRX2, GRX3, GSR1, GUK1, HCH1, HEF3, HHF1, HHF2,
HHT1, HHT2, HNT1, HOR7, HSC82, IDI1, IGO2, IPP1, IRC5, KAP95, KIN3, LEU1, LEU9, LHS1, LIA1, MAE1, MDJ1, MET6, MGE1, MLP2, MNN11, MPT5, MTQ1, MUM2, NAB2,
NAT1, NCE103, NDL1, NFI1, NHP6A, NHP6B, NIP1, NIP100, NNF1, NPR3, NPT1, NUP133, NUP145, NUP2, NUP42, NUP53, NUP60, OCA4, PEX29, PGK1, PIL1, PRM8, PRT1, PSE1, PTH2,
PTR3, PUS1, PYC1, PYP1, RDL1, REA1, REC107, RGI1, RNA1, RNQ1, RPB11, RPC19, RPC25, RPC40, RPG1, RPL1A, RPL41A, RPN2, RPN9, RPP2B, RRP12, RRT14, SAM2, SBP1, SDD2,
SEC21, SER2, SER3, SHB17, SHM2, SIS1, SLC1, SMD1, SMT3, SMY1, SOD1, SOL2, SPC34, SPR3, SPT16, SQT1, SRP1, SRP40, SRP68, SSA1, SSA2, SSB2, STF2, STU2, SUMO1,
SUMO2, TDH2, TDH3, TIF11, TMA10, TMA17, TMA19, TPD3, TPI1, TPS1, TRR1, TRX1, TRX2, TSR2, TVP15, TVP18, TYE7, UBA1, UBA2, UBP6, UBR2, UIP3, ULP1, URA1, URA2,
URA6, URM1, VPS21, YBL005W-B, YBL028C, YDL085C-A, YDL124W, YHB1, YHM2, YKE2, YMR099C, YNL134C, YOL107W, YOR019W, YPR015C, YPR1, YPR148C, YPT7, YRO2, YTA7
